Organism: Homo sapiens
Source: CellMarker 2.0
Tissue: Skin
Condition: normal

Marker genes (14):
- ADORA2A (adenosine A2a receptor): experiment (PMID 33963011)
- BTLA (B and T lymphocyte associated): experiment (PMID 33963011)
- CD2 (CD2 molecule): experiment (PMID 33963011)
- CD3E (CD3 epsilon subunit of T-cell receptor complex): experiment (PMID 33963011)
- CD4 (CD4 molecule): experiment (PMID 33963011)
- CD8A (CD8 subunit alpha): experiment (PMID 33963011)
- CD8B (CD8 subunit beta): experiment (PMID 33963011)
- CTLA4 (cytotoxic T-lymphocyte associated protein 4): experiment (PMID 33963011)
- EOMES (eomesodermin): experiment (PMID 34103353)
- HAVCR1 (hepatitis A virus cellular receptor 1): experiment (PMID 33963011)
- HAVCR2 (hepatitis A virus cellular receptor 2): experiment (PMID 33963011)
- KIR3DL1 (killer cell immunoglobulin like receptor, three Ig domains and long cytoplasmic tail 1): experiment (PMID 33963011)
- LAG3 (lymphocyte activating 3): experiment (PMID 33963011)
- PDCD1 (programmed cell death 1): experiment (PMID 33963011)

Cell type: Exhausted T(Tex) cell, Skin
Cell Ontology: CL:0011025
Papers: Predicting anti-PD-1 responders in malignant melanoma from the frequency of S100A9+ monocytes in the blood. Journal for immunotherapy of cancer 2021 (PMID 33963011) | Heterogeneity in tertiary lymphoid structure B-cells correlates with patient survival in metastatic melanoma. Journal for immunotherapy of cancer 2021 (PMID 34103353)
